Organism: Homo sapiens
Source: Human Phenotype Ontology gene annotations

Genes with this phenotype in their diseases (12):
- ALK (ALK receptor tyrosine kinase): Ganglioneuroma (ORPHA:251992, frequent)
- ANTXR2 (ANTXR cell adhesion molecule 2): Infantile systemic hyalinosis (ORPHA:2176, very frequent)
- BTNL2 (butyrophilin like 2): Sarcoidosis (ORPHA:797, very rare)
- CHD7 (chromodomain helicase DNA binding protein 7): CHARGE syndrome (ORPHA:138, occasional)
- ESR1 (estrogen receptor 1): Estrogen resistance syndrome (ORPHA:785)
- HLA-DRB1 (major histocompatibility complex, class II, DR beta 1): Sarcoidosis (ORPHA:797, very rare)
- POLR1B (RNA polymerase I subunit B): Treacher-Collins syndrome (ORPHA:861, occasional)
- POLR1C (RNA polymerase I and III subunit C): Treacher-Collins syndrome (ORPHA:861, occasional)
- POLR1D (RNA polymerase I and III subunit D): Treacher-Collins syndrome (ORPHA:861, occasional)
- SEMA3E (semaphorin 3E): CHARGE syndrome (ORPHA:138, occasional)
- TCOF1 (treacle ribosome biogenesis factor 1): Treacher-Collins syndrome (ORPHA:861, occasional)
- WNT4 (Wnt family member 4): SERKAL syndrome (ORPHA:139466, frequent)

Further genes annotated to more specific terms (187):
AAAS, ABCD1, ADA, ADH5, AIP, AIRE, APC, ARMC5, ATP6V1B2, ATRX, BCAP31, BCOR, BMP4, BRAF, CACNA1D, CACNA1S, CCDC22, CCM2, CCND1, CDH23, CDKN1B, CDKN1C, CDKN2A, CDKN2B, CDON,
CHEK2, CILK1, CLCN2, CTNNB1, CUL3, CYP11A1, CYP11B1, CYP11B2, CYP17A1, CYP21A2, DHX37, DLST, DNMT3A, DPYSL5, EPAS1, FBXO22, FH, GATA4, GeneID:105259599, GK, GLI3, GMPPA, GNAS, GPR101, GPR161,
H6PD, HBB, HERC2, HESX1, HSD11B1, HSD17B4, HSD3B2, HTR1A, HYLS1, IARS2, IDH1, IDH2, IGF2, KCNE3, KCNJ11, KCNJ5, KCNQ1, KCNQ1OT1, KDM1A, KDM6B, KIF1B, KLHL3, KRIT1, LHX4, LIPA,
LMNA, LTBP4, MAGEL2, MAP3K1, MAX, MC2R, MCM4, MDH2, MDM2, MEN1, MKRN3, MKRN3-AS1, MKS1, MRAP, MRPS25, MRPS7, MTHFR, NDN, NDUFAF5, NF1, NFKB2, NFS1, NNT, NPAP1, NR0B1,
NR3C1, NR3C2, NR5A1, NSDHL, OCA2, PCSK1, PDCD10, PDE11A, PDE8B, PEX1, PEX10, PEX11B, PEX12, PEX13, PEX14, PEX16, PEX19, PEX2, PEX26, PEX3, PEX5, PEX6, PIK3CA, PLXND1, POLE,
POMC, POR, PRKACA, PRKAR1A, PRNP, PROKR2, PROP1, PTEN, PWAR1, PWRN1, RBM28, RET, ROBO1, SAA1, SAMD9, SCN4A, SCNN1A, SDHA, SDHAF2, SDHB, SDHC, SDHD, SGPL1, SIX3, SLC25A11,
SNHG14, SNORD115-1, SNORD116-1, SNRPN, SOX9, SRY, STAR, STEAP3, TBC1D24, TBC1D32, TBC1D7, TBCK, TBX19, TCTN3, TERT, TMEM127, TP53, TRAPPC11, TXNRD2, USP48, USP8, VAMP7, VANGL2, VHL, VPS35L,
WASHC5, WDR11, WNK1, WNK4, WNT3, WT1, WWOX, YY1, ZFPM2, ZMPSTE24, ZNRF3, ZRSR2

Phenotype: Abnormality of the adrenal glands
Abnormality of the adrenal glands, i.e., of the endocrine glands located at the top of the kindneys.
Identifier: HP:0000834
Synonyms: Adrenal abnormalities
Parent terms: is a Abnormality of the endocrine system
Child terms with annotated genes: Abnormal adrenal morphology (116); Abnormality of adrenal physiology (119)
